GO term: phosphatidylinositol-3-phosphate binding
Species: Canis lupus familiaris
Database: Gene Ontology annotations
Description: Binding to phosphatidylinositol-3-phosphate, a derivative of phosphatidylinositol in which the inositol ring is phosphorylated at the 3' position.
Identifier: GO:0032266
Synonyms: phosphatidylinositol 3-phosphate binding; PtdIns-3-P binding
Parent terms: is a phosphatidylinositol phosphate binding
Aspect: molecular function
Evidence codes: IBA biological aspect of ancestor; IEA electronic annotation

Genes annotated directly (1):
- ZFYVE26 (zinc finger FYVE-type containing 26): enables, IEA; IBA

Genes annotated directly: enables, IBA; IEA (14):
A0A8I3M9M7 A0A8I3S2R9 ATG2A ATG2B BBS5 PLEKHA4 PLEKHA5 RUFY4 SESTD1 SNX4 TECPR1 WDR45B WIPI1 WIPI2

Genes annotated directly: enables, IEA (20):
- DENND1A (DENN domain containing 1A)
- HIP1 (huntingtin interacting protein 1)
- JPH2 (junctophilin 2)
- LANCL2 (LanC like glutathione S-transferase 2)
- NCF4 (neutrophil cytosolic factor 4)
- PHLDA3 (pleckstrin homology like domain family A member 3)
- PLA2G4E (phospholipase A2 group IVE)
- RS1 (retinoschisin 1)
- RUBCNL (rubicon like autophagy enhancer)
- SH3PXD2B (SH3 and PX domains 2B)
- SNX12 (sorting nexin 12)
- SNX13 (sorting nexin 13)
- SNX20 (sorting nexin 20)
- SNX21 (sorting nexin family member 21)
- SNX27 (sorting nexin 27)
- SNX3 (sorting nexin 3)
- VPS36 (vacuolar protein sorting 36 homolog)
- ZFYVE1 (zinc finger FYVE-type containing 1)
- ZFYVE19 (zinc finger FYVE-type containing 19)
- ZFYVE28 (zinc finger FYVE-type containing 28)
